Disease: hereditary sensory and autonomic neuropathy type 4
Species: Homo sapiens
Database: GenCC gene-disease validity submissions
Identifier: MONDO:0009746

Genes (1):
- NTRK1 (neurotrophic receptor tyrosine kinase 1): definitive (autosomal recessive, ClinGen) PMID:2379826 PMID:8145823; strong (autosomal recessive, Labcorp Genetics (formerly Invitae)) PMID:191315 PMID:256800; supportive (autosomal recessive, Orphanet) PMID:20301726; definitive (autosomal recessive, G2P) PMID:8145823 PMID:8696348; 2 more
